Organism: Danio rerio
Source: ZFIN single-gene phenotypes, by affected structure or process
Aspect: zebrafish anatomy

Genes whose perturbation gives this phenotype (33):
- acta2 (actin alpha 2, smooth muscle): (absence of anatomical entity) y1Tg + MO2-acta2 ZDB-PUB-211206-6; (absence of anatomical entity) y1Tg + MO3-acta2 ZDB-PUB-211206-6
- angpt2b (angiopoietin 2b): (aplastic) y1Tg + MO3-angpt2b ZDB-PUB-140710-15
- apln (apelin): (agenesis) y1Tg + MO1-apln ZDB-PUB-160602-7; (absent) y7Tg + MO1-apln ZDB-PUB-140127-22; (malformed) y7Tg + MO1-apln ZDB-PUB-140127-22
- cd93 (CD93 molecule): (incomplete structure) s843Tg + MO1-cd93 ZDB-PUB-190407-5
- clec14a (C-type lectin domain containing 14A): (incomplete structure) clec14a<ci15/ci15>; s843Tg ZDB-PUB-190407-5
- col2a1a (collagen, type II, alpha 1a): (endothelial cell increased accumulation horizontal myoseptum) col2a1a<uq36bh/uq36bh>; nz101Tg; y7Tg ZDB-PUB-200826-3
- cpt1aa (carnitine palmitoyltransferase 1Aa (liver)): (lymph vessel development decreased occurrence) y1Tg + MO1-cpt1aa ZDB-PUB-180509-9
- cttnl (cortactin, like): (absent) y1Tg + MO1-cttnl ZDB-PUB-110823-2
- dcc (DCC netrin 1 receptor): (immature) y1Tg/+ + MO1-dcc ZDB-PUB-110811-31; (venous endothelial cell migration involved in lymph vessel development arrested) y1Tg/+ + MO1-dcc ZDB-PUB-110811-31
- elmo1 (engulfment and cell motility 1 (ced-12 homolog, C. elegans)): (aplastic) y1Tg + MO2-elmo1 ZDB-PUB-100518-16
- engl (endoglin, like): (absent) y1Tg + MO1-engl ZDB-PUB-120522-4
- ephx2 (epoxide hydrolase 2, cytoplasmic): (disorganized) s843Tg + MO2-ephx2 ZDB-PUB-120607-7; (disorganized) s843Tg + MO1-ephx2 ZDB-PUB-120607-7; (agenesis) s843Tg + MO1-ephx2 ZDB-PUB-120607-7; 1 more
- fars2 (phenylalanyl-tRNA synthetase 2, mitochondrial): (morphology) y1Tg + MO1-fars2 ZDB-PUB-210922-11; (morphology) y1Tg + MO2-fars2 ZDB-PUB-210922-11
- flt4 (fms related receptor tyrosine kinase 4): (vasculature development decreased occurrence) flt4<um131/um131>; y1Tg ZDB-PUB-160914-3; (absent) flt4<um131/um131>; y1Tg ZDB-PUB-160914-3; (vasculature development decreased occurrence) flt4<um200/um200>; y1Tg ZDB-PUB-160914-3; 1 more
- iqsec1a (IQ motif and Sec7 domain ArfGEF 1a): (aplastic) y1Tg + MO1-iqsec1a + MO4-tp53 ZDB-PUB-140502-12; (aplastic) y1Tg + MO2-iqsec1a + MO4-tp53 ZDB-PUB-140502-12
- iqsec1b (IQ motif and Sec7 domain ArfGEF 1b): (aplastic) y1Tg + MO2-iqsec1b + MO4-tp53 ZDB-PUB-140502-12; (aplastic) y1Tg + MO1-iqsec1b + MO4-tp53 ZDB-PUB-140502-12
- kcnh6a (potassium voltage-gated channel subfamily H member 6a): (present) kcnh6a<tb218/tb218> ZDB-PUB-100625-24
- lamc3 (laminin subunit gamma 3): (aplastic) sd2Tg; y1Tg + MO2-lamc3 + MO4-tp53 ZDB-PUB-180209-2; (aplastic) sd2Tg; y1Tg + CRISPR1-lamc3 ZDB-PUB-180209-2; (aplastic) sd2Tg; y1Tg + MO1-lamc3 + MO4-tp53 ZDB-PUB-180209-2
- lmln (leishmanolysin like peptidase): (decreased size) y1Tg + MO2-lmln ZDB-PUB-130309-2
- mbtps1 (membrane-bound transcription factor peptidase, site 1): (endothelial cell decreased amount) mbtps1<uq27bh/uq27bh>; nz101Tg; y7Tg ZDB-PUB-200826-3; (endothelial cell increased amount) mbtps1<uq27bh/uq27bh>; nz101Tg; y7Tg ZDB-PUB-200826-3
- mir27a (microRNA 27a): (absent) y1Tg + MO1-mir27a ZDB-PUB-120106-3
- mir27b (microRNA 27b): (absent) y1Tg + MO1-mir27b ZDB-PUB-120106-3
- nme2b.1 (NME/NM23 nucleoside diphosphate kinase 2b, tandem duplicate 1): (aplastic) y1Tg + MO2-nme2b.1 ZDB-PUB-140826-13
- nr2f1b (nuclear receptor subfamily 2, group F, member 1b): (absent) sd2Tg; y1Tg + MO4-nr2f1b ZDB-PUB-151119-11
- ntn1a (netrin 1a): (incomplete structure) s843Tg + MO2-ntn1a ZDB-PUB-141030-1; (morphology) s843Tg + MO2-ntn1a ZDB-PUB-141030-1
- olig2 (oligodendrocyte lineage transcription factor 2): (immature) y1Tg/+ + MO1-olig2 ZDB-PUB-110811-31; (venous endothelial cell migration involved in lymph vessel development arrested) y1Tg/+ + MO1-olig2 ZDB-PUB-110811-31
- reck (reversion-inducing-cysteine-rich protein with kazal motifs): (absent) y1Tg + MO1-reck ZDB-PUB-120203-2
- sec23a (Sec23 homolog A, coat complex II component): (endothelial cell decreased amount) sec23a<uq22bh/uq22bh>; nz101Tg; y7Tg ZDB-PUB-200826-3; (endothelial cell increased amount) sec23a<uq22bh/uq22bh>; nz101Tg; y7Tg ZDB-PUB-200826-3
- smarcal1 (SWI/SNF related, matrix associated, actin dependent regulator of chromatin, subfamily a-like 1): (aplastic) AB + MO1-smarcal1 ZDB-PUB-100105-21
- tek (TEK tyrosine kinase, endothelial): (aplastic) y1Tg + MO1-tek ZDB-PUB-140710-15
- thsd7aa (thrombospondin, type I, domain containing 7Aa): (absent) s843Tg; vu504Tg + MO1-thsd7aa + MO2-thsd7aa ZDB-PUB-160804-9; (aplastic) s843Tg; vu504Tg + MO1-thsd7aa + MO2-thsd7aa ZDB-PUB-160804-9; (angiogenesis decreased occurrence) s843Tg; vu504Tg + MO1-thsd7aa + MO2-thsd7aa ZDB-PUB-160804-9
- unc5b (unc-5 netrin receptor B): (aplastic) y1Tg + MO2-unc5b ZDB-PUB-100518-16; (aplastic) WT + MO2-unc5b ZDB-PUB-080226-21; (hypoplastic) WT + MO1-unc5b ZDB-PUB-080226-21
- vegfaa (vascular endothelial growth factor Aa): (incomplete structure) s843Tg + MO1-vegfaa ZDB-PUB-190407-5

Phenotype: parachordal vessel
Vessels run longitudinally along the horizontal myoseptum.  These vessels are not functional until after lumenization which occurs near 4 dpf.
Identifier: ZFA:0005034
Synonyms: PAV
Parent terms: is a anatomical entity; is a vein; part of trunk vasculature; part of post-vent vasculature
